microRNA set: ZNF778
Species: Homo sapiens
Database: miEAA, miRTarBase mature

microRNAs (1):
hsa-miR-27a-3p
